Organism: Homo sapiens
Source: Harmonizome dataset GO Molecular Function Annotations
Set type: molecular function
Association: gene-molecular function associations from curated gene annotations
Measurement: association by literature curation

Genes (13):
SLC22A11, SLC22A6, SLC22A8, SLC4A1, SLC4A10, SLC4A11, SLC4A2, SLC4A3, SLC4A4, SLC4A5, SLC4A7, SLC4A8, SLC4A9

Gene set: inorganic anion exchanger activity
Catalysis of the transfer of a solute or solutes from one side of a membrane to the other according to the reaction: inorganic anion A(out) + inorganic anion B(in) = inorganic anion A(in) + inorganic anion B(out). (Gene Ontology, GO_0005452)
Link: http://amigo.geneontology.org/amigo/term/GO:0005452
